Organism: Rattus norvegicus
Source: Rat Genome Database disease ontology annotations
Further genes annotated only to more specific terms: 6178
Evidence codes: ISO sequence orthology

Genes annotated directly (81):
- Cyld (CYLD lysine 63 deubiquitinase): ISO from CTD PMID:29477382
- Cdkn2a (cyclin-dependent kinase inhibitor 2A): ISO PMID:17369842; ISO PMID:17415114 | disease progression, ISO PMID:16415792
- Tert (telomerase reverse transcriptase): ISO PMID:17644806; ISO from CTD PMID:19151717
- Cd44 (CD44 molecule): ISO PMID:16998464 | disease progression, ISO PMID:17464868
- Cdh1 (cadherin 1): ISO PMID:17894941
- St14 (ST14 transmembrane serine protease matriptase): severity, ISO PMID:16021568
- Cdkn2a_v1: ISO PMID:17369842; ISO PMID:17415114
- Cdkn2b (cyclin-dependent kinase inhibitor 2B): ISO PMID:17632454
- Adam9 (ADAM metallopeptidase domain 9): ISO PMID:19473694
- Kras (KRAS proto-oncogene, GTPase): ISO PMID:14984964
- Smad4 (SMAD family member 4): ISO from ClinVar PMID:10479724
- Cdk4 (cyclin-dependent kinase 4): ISO PMID:11311493 | disease progression, ISO PMID:18301453
- Hras (HRas proto-oncogene, GTPase): ISO PMID:14984964
- Ccne1 (cyclin E1): ISO PMID:17308103 | disease progression, ISO PMID:16538218
- Myc (MYC proto-oncogene, bHLH transcription factor): ISO from CTD PMID:26432044
- Rela (RELA proto-oncogene, NF-kB subunit): ISO PMID:16850495; ISO PMID:17098279
- Tspan1 (tetraspanin 1): ISO PMID:12115476
- Rarb (retinoic acid receptor, beta): ISO from CTD PMID:17961338
- Fgfr2 (fibroblast growth factor receptor 2): ISO PMID:17306351
- Cdkn1b (cyclin-dependent kinase inhibitor 1B): disease progression, ISO PMID:18301453
- Flt1 (Fms related receptor tyrosine kinase 1): ISO PMID:17306351
- Hdac2 (histone deacetylase 2): ISO PMID:19147762
- Hdac1 (histone deacetylase 1): ISO PMID:19147762
- Fhit (fragile histidine triad diadenosine triphosphatase): ISO PMID:16115913; ISO PMID:17467893
- Wnt2 (Wnt family member 2): ISO from CTD PMID:25061499
- Fgfr3 (fibroblast growth factor receptor 3): ISO from CTD; ISO from OMIM
- Ccnd1 (cyclin D1): ISO from CTD PMID:26432044 | onset, ISO PMID:18355450
- Wnt5a (Wnt family member 5A): ISO from CTD PMID:25061499
- Notch2 (notch receptor 2): ISO from CTD PMID:25061499
- Mlh1 (mutL homolog 1): ISO PMID:15807307
- Xiap (X-linked inhibitor of apoptosis): severity, ISO PMID:18325467
- Hes1 (hes family bHLH transcription factor 1): ISO from CTD PMID:25061499
- Cdk2 (cyclin dependent kinase 2): ISO PMID:18299147
- Stat3 (signal transducer and activator of transcription 3): ISO PMID:17311011; ISO from CTD PMID:25061499
- Pias3 (protein inhibitor of activated STAT, 3): ISO from CTD PMID:25061499
- Vegfa (vascular endothelial growth factor A): ISO PMID:19723043; ISO from CTD PMID:26432044 | disease progression, ISO PMID:19783962
- Cd46 (CD46 molecule): ISO PMID:9358772
- Cdkn1a (cyclin-dependent kinase inhibitor 1A): ISO PMID:18203777
- Erbb4 (erb-b2 receptor tyrosine kinase 4): ISO PMID:17465227
- Erbb2 (erb-b2 receptor tyrosine kinase 2): disease progression, ISO PMID:16157365; ISO PMID:17465227
- Mtor (mechanistic target of rapamycin kinase): ISO from CTD PMID:18058806
- Egfr (epidermal growth factor receptor): ISO from CTD PMID:18703609 | disease progression, ISO PMID:17465227
- Casp8 (caspase 8): ISO from CTD PMID:17450141
- Pten (phosphatase and tensin homolog): ISO PMID:17672936; ISO PMID:17727244
- Jak2 (Janus kinase 2): ISO from CTD PMID:27470402
- Chek2 (checkpoint kinase 2): ISO PMID:18299147
- Ctnna1 (catenin alpha 1): ISO PMID:11161853
- Pou4f1 (POU class 4 homeobox 1): ISO from CTD PMID:21928122
- H19 (H19 imprinted maternally expressed transcript): ISO PMID:11997082
- Notch1 (notch receptor 1): ISO from CTD PMID:25061499
- Fancf (FA complementation group F): ISO PMID:15126331
- Igfbp3 (insulin-like growth factor binding protein 3): ISO PMID:14675666
- Cadm1 (cell adhesion molecule 1): ISO PMID:15589594 | severity, ISO PMID:17009984
- RT1-Db1 (RT1 class II, locus Db1): ISO PMID:10755413 | susceptibility, ISO PMID:12447731; ISO PMID:19272325
- Mgp (matrix Gla protein): ISO PMID:17960611
- Kdr (kinase insert domain receptor): disease progression, ISO PMID:11218896
- Skp2 (S-phase kinase associated protein 2): ISO PMID:18559093 | disease progression, ISO PMID:19094580
- Ctnnb1 (catenin beta 1): ISO PMID:15863126; ISO from CTD PMID:25061499
- Ca9 (carbonic anhydrase 9): ISO PMID:12687273 | treatment, ISO PMID:17308115
- Thrb (thyroid hormone receptor beta): ISO PMID:9462708
- Mthfr (methylenetetrahydrofolate reductase): ISO from CTD PMID:17303386
- Msh2 (mutS homolog 2): ISO PMID:15807307; ISO PMID:17596548
- Erbb3 (erb-b2 receptor tyrosine kinase 3): disease progression, ISO PMID:17465227
- Phb1 (prohibitin 1): disease progression, ISO PMID:16426920
- Dnmt1 (DNA methyltransferase 1): ISO PMID:17196739
- Mmp2 (matrix metallopeptidase 2): ISO PMID:16619570
- Grep1 (glycine rich extracellular protein 1): ISO from CTD PMID:34652879
- Faslg (Fas ligand): ISO PMID:17433060
- Top2a (DNA topoisomerase II alpha): ISO PMID:19347305
- Hdac6 (histone deacetylase 6): ISO PMID:19147762
- Ptgs2 (prostaglandin-endoperoxide synthase 2): ISO PMID:18565574
- Ercc1 (ERCC excision repair 1, endonuclease non-catalytic subunit): ISO from CTD PMID:20934765
- Terc (telomerase RNA component): disease progression, ISO PMID:17054308
- RT1-Hb-ps1 (RT1 class II, locus Hb, pseudogene 1): ISO from CTD PMID:23817570
- Timp3 (TIMP metallopeptidase inhibitor 3): ISO PMID:16736496; ISO PMID:17976707
- Yy1 (YY1 transcription factor): ISO from CTD PMID:21792014
- Clptm1l (CLPTM1-like): ISO from CTD PMID:19151717
- Dnmt3b (DNA methyltransferase 3 beta): ISO PMID:22330137 | susceptibility, ISO PMID:23677709
- Birc5 (baculoviral IAP repeat-containing 5): ISO PMID:17364499; ISO PMID:17877643; ISO from CTD PMID:26432044 | disease progression, ISO PMID:17890889
- Ccng1 (cyclin G1): ISO PMID:16845792
- Tp73 (tumor protein p73): ISO PMID:11870517; ISO PMID:17504382 | disease progression, ISO PMID:16818688

Shown not to apply (1):
- Fhit : no association, ISO PMID:9462708

Disease: Uterine Cervical Neoplasms
Tumors or cancer of the UTERINE CERVIX.
Identifier: DOID:9003373
Synonyms: cervical neoplasm; cervical neoplasms; cervix neoplasm; cervix neoplasms; neoplasm of uterine cervix; tumor of the cervix uteri
Parent terms: is a cervix disease; is a Uterine Neoplasms
Child terms with annotated genes: Human papillomavirus infectious disease (61); cervical cancer (6189); cervix uteri carcinoma in situ (49)
